Organism: Drosophila melanogaster
Source: Gene Ontology annotations
Aspect: biological process
Evidence codes: IBA biological aspect of ancestor

Genes annotated directly (1):
- trbd (trabid): involved in, IBA

GO term: protein deubiquitination involved in ubiquitin-dependent protein catabolic process
The removal of one or more ubiquitin groups from a protein as part of a process of ubiquitin-dependent protein catabolism.
Identifier: GO:0071947
Parent terms: is a protein deubiquitination; part of ubiquitin-dependent protein catabolic process
